GO term: voltage-gated monoatomic ion channel activity
Species: Drosophila melanogaster
Database: Gene Ontology annotations
Description: Enables the transmembrane transfer of an ion by a voltage-gated channel. An ion is an atom or group of atoms carrying an electric charge by virtue of having gained or lost one or more electrons. A voltage-gated channel is a channel whose open state is dependent on the voltage across the membrane in which it is embedded.
Identifier: GO:0005244
Synonyms: voltage gated ion channel activity; voltage-dependent ion channel activity
Parent terms: is a monoatomic ion channel activity; is a voltage-gated channel activity
Child terms with annotated genes: NMDA glutamate receptor activity (2); voltage-gated monoatomic anion channel activity (7); voltage-gated monoatomic cation channel activity (35)
Aspect: molecular function
Evidence codes: IEA electronic annotation

Genes annotated directly (2):
- Shaw (Shaker cognate w): enables, IEA
- Shawl (Shaw-like): enables, IEA

Further genes annotated to more specific terms (42):
Irk1 Ih Irk3 stol Ork1 Hk Shal Sh subdued Ca-Ma2d CG43155 ClC-a CG16868 galene Ca-alpha1D Irk2 SLO2 CG1688 GPHR Shab Ca-beta Ca-alpha1T CG42340 Nmdar2 Task7
porin eag CG42594 NaCP60E KCNQ Elk sei CG17139 cac Porin2 Task6 sand CG17140 Nmdar1 CG34396 CG10864 stj
